# PLP2

Organism: Homo sapiens
Source: miEAA, NPInter mature

microRNAs (25):
hsa-miR-1-3p, hsa-miR-10b-3p, hsa-miR-1301-3p, hsa-miR-151a-3p, hsa-miR-203a-3p, hsa-miR-206, hsa-miR-221-3p, hsa-miR-298, hsa-miR-3123, hsa-miR-3126-3p, hsa-miR-3150a-3p, hsa-miR-409-3p, hsa-miR-4271, hsa-miR-4327, hsa-miR-450b-3p, hsa-miR-491-3p, hsa-miR-507, hsa-miR-539-5p, hsa-miR-557, hsa-miR-608, hsa-miR-613, hsa-miR-657, hsa-miR-759, hsa-miR-765, hsa-miR-92a-2-5p
